Organism: Homo sapiens
Source: miEAA, miRPathDB GO Cellular component mature

microRNAs (13):
- hsa-miR-124-3p
- hsa-miR-148b-3p
- hsa-miR-324-3p
- hsa-miR-451a
- hsa-miR-6822-5p
- hsa-miR-155-5p
- hsa-miR-30a-5p
- hsa-miR-148a-3p
- hsa-miR-1-3p
- hsa-miR-6750-5p
- hsa-miR-7-2-3p
- hsa-miR-7-1-3p
- hsa-miR-152-3p

microRNA set: coated vesicle
